# hairy cell leukemia

Organism: Drosophila melanogaster
Source: Alliance of Genome Resources disease annotations
Evidence codes: IEA electronic annotation

A chronic lymphocytic leukemia that is characterized by over production of B cells (lymphocytes) by the bone marrow where the B cells appear hairy under a microscope.

Associated genes (1):
- Gpxl (Glutathione peroxidase-like): implicated via orthology, IEA based on GPX1 (Hsa)

Identifier: DOID:285
Synonyms: hairy cell leukemias; Leukemic Reticuloendothelioses; leukemic reticuloendotheliosis
Parent terms: is a chronic lymphocytic leukemia
